clubbing
Homo sapiens, Harmonizome dataset HPO Gene-Disease Associations

Broadening of the soft tissues (non-edematous swelling of soft tissues) of the digital tips in all dimensions associated with an increased longitudinal and lateral curvature of the nails. (Human Phenotype Ontology, HP_0001217)

Link: http://compbio.charite.de/hpoweb/showterm?id=HP:0001217
Set type: phenotype
Association: gene-phenotype associations by mapping disease genes to disease phenotypes
Measurement: association by data aggregation

Genes (40):
- HPGD (15-hydroxyprostaglandin dehydrogenase)
- GJB6 (gap junction protein beta 6)
- TCF4 (transcription factor 4)
- PSMB8 (proteasome 20S subunit beta 8)
- LRBA (LPS responsive beige-like anchor protein)
- RHBDF2 (rhomboid 5 homolog 2)
- ACVRL1 (activin A receptor like type 1)
- FANCD2 (FA complementation group D2)
- RAD51C (RAD51 paralog C)
- FANCG (FA complementation group G)
- SFTPA2 (surfactant protein A2)
- SLCO2A1 (solute carrier organic anion transporter family member 2A1)
- FANCE (FA complementation group E)
- SMARCAD1 (SNF2 related chromatin remodeling ATPase with DExD box 1)
- SMAD4 (SMAD family member 4)
- NOTCH2 (notch receptor 2)
- SLX4 (SLX4 structure-specific endonuclease subunit)
- BRIP1 (BRCA1 interacting DNA helicase 1)
- ABCA12 (ATP binding cassette subfamily A member 12)
- FANCM (FA complementation group M)
- FANCB (FA complementation group B)
- BRCA2 (BRCA2 DNA repair associated)
- BMPR1A (bone morphogenetic protein receptor type 1A)
- SFTPB (surfactant protein B)
- ERCC4 (ERCC excision repair 4, endonuclease catalytic subunit)
- FANCL (FA complementation group L)
- KRT10 (keratin 10)
- FANCI (FA complementation group I)
- FLNB (filamin B)
- PIGL (phosphatidylinositol glycan anchor biosynthesis class L)
- FANCA (FA complementation group A)
- ARID1B (AT-rich interaction domain 1B)
- ENG (endoglin)
- STK11 (serine/threonine kinase 11)
- PTH1R (parathyroid hormone 1 receptor)
- FANCF (FA complementation group F)
- SFTPC (surfactant protein C)
- FANCC (FA complementation group C)
- PALB2 (partner and localizer of BRCA2)
- SMARCA2 (SWI/SNF related BAF chromatin remodeling complex subunit ATPase 2)
